# Chromosome 10

Organism: Sus scrofa
Source: miEAA, miRBase Chromosomes precursor

microRNAs (9):
ssc-mir-181a-1, ssc-mir-181b-1, ssc-mir-194b, ssc-mir-215, ssc-mir-23b, ssc-mir-24-2, ssc-mir-27b, ssc-mir-664, ssc-mir-7-2
